Organism: Homo sapiens
Source: Harmonizome dataset GeneSigDB Published Gene Signatures
Set type: PubMedID
Association: gene-PubMedID associations by PubMedID of publication reporting gene signature
Measurement: association by data aggregation

Genes (81):
KRT85 EIF2B2 CCL8 AKR1C3 HSD17B10 MT1F PPIB ANGPT1 CLEC3B ID1 WFDC2 FCGBP RAG2 GSTZ1 LIFR ACO2 TPST2 RNASE1 PRCP TFF3 SPAG5 FGFR2 VLDLR EFEMP1 DPP6
PPIF ITPR1 PROC SORBS2 PAX8 DYNLT1 SELENBP1 COL9A3 PGA4 PGD ELMO1 FHL1 SNTA1 FKBP1A MT1G MT1E IMPA2 PRKCQ CARTPT ATOX1 H1-10 ZFP36L2 TUFM TPO HSD17B3
CYC1 PTTG1 RAP1GAP MT1B FCGRT MT3 CYP27B1 INPP5J MMP15 CKB BDH1 PRKX PLCL1 CRABP1 PLA2R1 SLC39A14 ATP5MC1 ALDOA RGS16 IPCEF1 SURF1 THBS4 PRPS1 CA4 MT1A
TECR MATN2 ETFB ZIM2 RPL26 LRP2

Set: 15240595-Table2b
Study: PMID:15240595
Link: http://genesigdb.org/genesigdb/signaturedetail.jsp?signatureId=15240595-Table2b
